Phenotype: intervillus pockets
Species: Danio rerio
Database: ZFIN single-gene phenotypes, by affected structure or process
Description: A portion of tissue formed between the base of the intestinal villi that is part of the intestinal epithelium where intestinal stem cells are located.  In the intestine no crypts are present, but, the regions between the villi, the intervillus pockets, have a crypt-like function. Cells are produced in the intervillus pockets and  shed from the villus tips.
Identifier: ZFA:0005256
Parent terms: is a anatomical entity; is a portion of tissue; part of intestinal epithelium
Aspect: zebrafish anatomy

Genes whose perturbation gives this phenotype (1):
- spint2 (serine peptidase inhibitor, Kunitz type, 2): (cell division increased frequency) spint2<fr49/fr49> (TL) ZDB-PUB-210409-12
